Transcription factor: IRF5 (interferon regulatory factor 5)
Species: Homo sapiens
Database: ChEA3, ARCHS4 co-expression library
Content: the 300 genes whose expression follows the factor's most closely across public RNA-seq samples

Co-expressed genes (300):
LGALS9, LAPTM5, MAN2B1, CTSZ, PTPN6, GRN, SLC15A3, EMILIN2, IFI30, PLEKHO2, CD68, HLA-DRB1, UNC93B1, TYROBP, LILRB2, PILRA, CYBA, MYO1G, TNFRSF1B, ITGB2, SPI1, NRROS, HCK, LILRB1, MYO9B,
RIN3, FCGRT, OSCAR, PARVG, LYN, CCR1, CD74, LSP1, SYK, NFKB2, TFEB, FERMT3, TCIRG1, LCP1, TNIP1, TYMP, DOK3, HCLS1, GMIP, C5AR1, AIF1, FGR, HLA-DQB1, DOCK2, CTSS,
PLEKHO1, ARAP1, PTK2B, PRKCD, TNFRSF14, ARHGAP30, LILRB4, ADA2, PLCB2, NCF2, HLA-DRB3, PIK3R5, CSK, HLA-DPB1, ARHGAP4, CYTH4, NCF1C, PSAP, SIGLEC1, NFKBIE, FMNL1, PIK3R6, WAS, CSF1R, TRAF1,
SLC43A2, RPS6KA1, NCF4, ARRB2, MOB3A, RAPGEF1, HLA-DMB, CD37, SASH3, HLA-DPA1, HLA-DMA, HK3, MPEG1, WDFY4, CAPG, OGFR, TNFSF13, STAT6, NCF1, HLA-A, EFHD2, PPP1R18, MGAT1, SIPA1, SH3BP1,
RHOG, THEMIS2, GPSM3, ADCY7, CD53, EHD1, PTAFR, NCKAP1L, SIRPA, PLEK, SIGLEC9, LILRB3, GRK2, CIITA, BTK, ELF4, CYBB, IL4I1, GNAI2, STAB1, CTSB, CCDC88B, KCNN4, INPP5D, PARP10,
FUCA1, ACP5, LGMN, LRRC25, STK10, RAC2, TYK2, CCR5, CD4, LAT2, FNBP1, FCER2, LILRA6, LY75, FCER1G, CD40, ITGAX, AMPD3, TBXAS1, VASP, CORO1A, RGS19, CREG1, SEMA4A, ADAM8,
TFEC, MX2, FPR3, IL10RA, RNF19B, KCNAB2, CD80, CD14, ARHGAP45, OAS2, DOK1, TLR2, HLA-DRA, GRB2, GNA15, GPR132, CFP, NAGK, FGD2, HLX, ARHGAP27, NPL, SMAP2, EHBP1L1, ALOX5,
C1QC, FES, CEBPB, HLA-B, SHKBP1, IRF7, C1QA, ARPC1B, AP5B1, SRC, RAB7B, TLR8, VAV1, NFAM1, MYO1F, STAT5A, LAIR1, LILRB5, CYTH1, SH3BP2, IGSF6, CD180, SIGLEC14, FCGR2B, GM2A,
SLAMF7, RNF130, FAM78A, STXBP2, PIK3AP1, PSD4, ADGRE2, LHFPL2, NCF1B, IL6R, LCP2, SLC7A7, SPN, CNPY3, EBI3, ITGAM, LY86, TRIM25, TAP1, PIK3CD, HVCN1, NADK, CD274, SQOR, KIAA0930,
RFTN1, TGFB1, PLA2G7, LST1, SBNO2, RCSD1, MICAL1, CD86, IL17RA, CTSH, MSC, UBA7, ICAM1, CD84, LILRA3, LIMD2, RNASE6, IFNGR2, WIPF1, RELT, ICAM3, DOCK8, SIGLEC5, UNC13D, FCGR3A,
RNASET2, NOD2, MMP9, PML, FOLR2, FCN1, CTSD, GPX1, CHST11, CMKLR1, SYNGR2, PPP1R9B, MAP3K11, SECTM1, BCL3, SIRPB2, CORO7, PRAM1, IFI35, ARHGEF1, STK40, OAS3, CD48, MAFB, TLR4,
OAS1, CD163, NLRC4, KLF13, TMC6, HLA-E, SH3TC1, MS4A6A, GAA, CLEC7A, TALDO1, ZYX, MKNK2, SLAMF1, NINJ1, AKNA, GRAMD1A, IRF8, MACROH2A1, SRGN, DPP7, NBEAL2, LILRA2, ABCD1, IL1RN
